Kleefstra syndrome 1
Rattus norvegicus, Alliance of Genome Resources disease annotations

A Kleefstra syndrome that is characterized by severe mental retardation, hypotonia, microcephaly, epileptic seizures, flat face with hypertelorism, synophrys, anteverted nares, everted lower lip, carp mouth with macroglossia, and heart defects and that has material basis in a microdeletion in the chromosome region 9q34.3 or by a point mutation in the EHMT1 gene located in that region.

Identifier: DOID:0060352
Synonyms: 9q34.3 deletion syndrome; 9q34.3 microdeletion syndrome; 9q34 deletion syndrome; 9q subtelomeric deletion syndrome; 9q- syndrome; chromosome 9q34.3 deletion syndrome
Parent terms: is a autosomal dominant disease; is a chromosomal deletion syndrome; is a Kleefstra syndrome
Evidence codes: IEA electronic annotation

Associated genes (2):
- Ehmt1 (euchromatic histone lysine methyltransferase 1): implicated via orthology, IEA based on EHMT1 (Hsa), Ehmt1 (Mmu), G9a (Dme)
- Ehmt2 (euchromatic histone lysine methyltransferase 2): implicated via orthology, IEA based on G9a (Dme)
